GO term: osteoblast fate commitment
Species: Macaca mulatta
Database: Gene Ontology annotations
Description: The commitment of mesenchymal cells to the specific cell fate of an osteoblast. An osteoblast is a bone-forming cell which secretes an extracellular matrix. Hydroxyapatite crystals are then deposited into the matrix to form bone.
Identifier: GO:0002051
Parent terms: is a cell fate commitment; part of osteoblast differentiation
Aspect: biological process
Evidence codes: IEA electronic annotation

Genes annotated directly (1):
- SH3PXD2B (SH3 and PX domains 2B): involved in, IEA
